Organism: Xenopus tropicalis
Source: Gene Ontology annotations
Aspect: biological process
Evidence codes: IEA electronic annotation; ISS sequence or structural similarity

Genes annotated directly (2):
- hapstr1 (HUWE1 associated protein modifying stress responses): acts upstream of or within, ISS
- hyou1 (hypoxia up-regulated 1): acts upstream of or within, IEA

Further genes annotated to more specific terms (79):
abraxas1 actl6a atxn3 babam1 babam2 bcl2l12 brcc3 cgas cyren ddias dek eef1e1 etaa1 eya1 eya2 eya3 eya4 fam168a fancb fas ficd fignl1 foxm1 hdgfl2 helb
herpud1 insig1 insig2 klhl15 kmt5a LOC100485206 LOC100497907 LOC101732237 LOC105947450 LOC116408313 map2k1 mbtps2 nck1 nck2 paip2b parg parpbp plk1 polq ppp4r3a ppp4r3b prmt1 ptpn1 rmi2 rnf126
rnf168 rnf8 rnft1 rnft2 rpa2 rtel1 shld2 sigmar1 skp2 slf1 spring1 stk24 svip syvn1 taok1 taok2 taok3 tex15 tmem259 tnfrsf10b tp53bp1 triap1 uimc1 usp1 usp14
wdr48 wdr76 wfs1 znf365

GO term: regulation of cellular response to stress
Any process that modulates the frequency, rate or extent of a cellular response to stress. Cellular response to stress is a change in state or activity of a cell (in terms of movement, secretion, enzyme production, gene expression, etc.) as a result of a stimulus indicating the organism is under stress. The stress is usually, but not necessarily, exogenous (e.g. temperature, humidity, ionizing radiation).
Identifier: GO:0080135
Parent terms: is a regulation of cellular process; is a regulation of response to stress
Regulates: regulates cellular response to stress
Child terms with annotated genes: regulation of DNA repair (44); regulation of DNA damage response, signal transduction by p53 class mediator (2); regulation of stress-activated protein kinase signaling cascade (6); regulation of neuron projection regeneration (1); regulation of intrinsic apoptotic signaling pathway in response to DNA damage (3); regulation of response to endoplasmic reticulum stress (17); regulation of DNA damage checkpoint (3); regulation of SREBP signaling pathway (3)
